quadriplegia
Mus musculus, Alliance of Genome Resources disease annotations

Severe or complete loss of motor function in all four limbs which may result from BRAIN DISEASES; SPINAL CORD DISEASES; PERIPHERAL NERVOUS SYSTEM DISEASES; NEUROMUSCULAR DISEASES; or rarely MUSCULAR DISEASES. The locked-in syndrome is characterized by quadriplegia in combination with cranial muscle paralysis. Consciousness is spared and the only retained voluntary motor activity may be limited eye movements. This condition is usually caused by a lesion in the upper BRAIN STEM which injures the descending cortico-spinal and cortico-bulbar tracts.

Identifier: DOID:12835
Synonyms: flaccid quadriplegia; Flaccid Tetraplegia; Paralysis, Spinal, Quadriplegic; Quadriparesis; Quadriplegias; Spastic Quadriplegia
Parent terms: is a central nervous system disease; is a Paralysis
Child terms with annotated genes: neurodevelopmental disorder with poor growth, spastic tetraplegia, and hearing loss (1)
Evidence codes: IEA electronic annotation

Associated genes (1):
- Il6 (interleukin 6): implicated via orthology, IEA based on IL6 (Hsa)

Further genes annotated to more specific terms (1):
Psmc1
